# GDP metabolic process

Organism: Mus musculus
Source: Gene Ontology annotations
Aspect: biological process
Evidence codes: IEA electronic annotation

The chemical reactions and pathways involving GDP, guanosine 5'-diphosphate.

Genes annotated directly (2):
- Pals2 (protein associated with LIN7 2, MAGUK family member): involved in, IEA
- Pals1 (protein associated with LIN7 1, MAGUK family member): involved in, IEA

Further genes annotated to more specific terms (3):
- Entpd4 (ectonucleoside triphosphate diphosphohydrolase 4)
- Guk1 (guanylate kinase 1)
- Nudt18 (nudix hydrolase 18)

Identifier: GO:0046710
Synonyms: GDP metabolism
Parent terms: is a purine ribonucleotide metabolic process; is a purine ribonucleoside diphosphate metabolic process
Child terms with annotated genes: GDP biosynthetic process (1); GDP catabolic process (2)
